GO term: midbrain dopaminergic neuron differentiation
Species: Homo sapiens
Database: Gene Ontology annotations
Description: The process in which a relatively unspecialized cell acquires the specialized features of a midbrain dopaminergic neuron.
Identifier: GO:1904948
Synonyms: DA neurogenesis from midbrain floor plate; mDA neuron differentiation; midbrain DA neurogenesis; midbrain dopaminergic neuron production
Parent terms: is a central nervous system neuron differentiation; is a dopaminergic neuron differentiation; part of midbrain development
Aspect: biological process
Evidence codes: IDA direct assay; IEA electronic annotation; IMP mutant phenotype; ISS sequence or structural similarity; NAS non-traceable author statement; TAS traceable author statement

Genes annotated directly (14):
- CSNK1D (casein kinase 1 delta): involved in, ISS
- CTNNB1 (catenin beta 1): involved in, ISS (occurs in floor plate of midbrain); IEA
- FZD1 (frizzled class receptor 1): involved in, NAS PMID:23461676
- LMX1A (LIM homeobox transcription factor 1 alpha): involved in, TAS PMID:25640183; ISS; IEA
- LRP6 (LDL receptor related protein 6): involved in, TAS PMID:22988876
- NR4A2 (nuclear receptor subfamily 4 group A member 2): involved in, TAS PMID:16243425; TAS PMID:22988876; TAS (happens during embryo development) PMID:24115276; TAS PMID:24431302
- RAC1 (Rac family small GTPase 1): involved in, IEA
- RYK (receptor like tyrosine kinase): involved in, ISS
- WNT1 (Wnt family member 1): involved in, TAS PMID:22988876; NAS PMID:23461676; IEA
- WNT2 (Wnt family member 2): involved in, IDA PMID:20018874
- WNT3 (Wnt family member 3): involved in, IMP PMID:25640183
- WNT3A (Wnt family member 3A): involved in, TAS PMID:22988876
- WNT5A (Wnt family member 5A): involved in, TAS PMID:22988876; IEA
- WNT9B (Wnt family member 9B): involved in, IMP PMID:25640183
